tumours
Homo sapiens, Harmonizome dataset GeneRIF Biological Term Annotations

A benign or malignant tissue growth resulting from uncontrolled cell proliferation. Benign neoplastic cells resemble normal cells without exhibiting significant cytologic atypia, while malignant cells exhibit overt signs such as dysplastic features, atypical mitotic figures, necrosis, nuclear pleomorphism, and anaplasia. Representative examples of benign neoplasms include papillomas, cystadenomas, and lipomas; malignant neoplasms include carcinomas, sarcomas, lymphomas, and leukemias. (Experimental Factor Ontology, EFO_0000616)

Set type: biological term
Association: gene-biological term associations from literature-supported statements describing functions of genes
Measurement: association by literature curation

Genes (523):
SMARCB1, HMGA2, PRKAB1, HTR2B, AIP, XRCC5, MCAM, VAV1, AGR3, ITGA1, PDGFA, MIR92A2, PGR, POLE, AFP, SCG3, CDKN2C, FOXP3, MIR371A, MAPK3, INHA, AURKA, UBE2Q2, SDC2, EIF4E,
ELAVL1, S100A8, ATM, MYB, IRF5, EBAG9, FBP1, MMP2, SEPTIN2, BDKRB1, ERG, SNAI1, MIR10B, ALX4, CDKN2A, NF2, TP53, MMP14, DCD, BAP1, CDH11, CLDN3, VRK1, RAC1, PFN2,
LUZP4, HELLS, PTP4A3, FADS2, TIE1, AMHR2, CD82, TP63, CALCA, HDAC2, MIR200B, BECN1, SPATA2, SDC1, TNF, CCKBR, FGF5, PHOX2B, FGFR1, RELA, ERBB3, IDH2, COL18A1, TACSTD2, GHRL,
SLC7A11, ATP5F1B, BRCA2, PEBP1, FGFR2, MAP2K1, STK11, MIR205, POSTN, BRCA1, TERT, DEFA1, BCL2, XRCC4, MED12, CTBP1, CENPS, CD40, GNAQ, WDR76, TOP1, GABARAPL1, SLC22A5, ACHE, SPP1,
ING4, TGFA, WNT7A, AR, RNF4, GLI1, FOXM1, ALOX12, KLK1, WWOX, AURKB, MUC4, BCL6, SATB1, FUT2, AGER, PPP1R1B, CDH3, IL1A, PARP1, HIF1A, GPNMB, COL4A6, SST, SP3,
SOX11, LMO4, CTCFL, FGFR3, MAPK1, ZNF146, BCL2L15, MDM2, PTK2, PHB1, ITGB6, LIN28A, LIMK2, LAMTOR5, PRLR, PROM1, H1-10, DAG1, WFDC2, PDPN, ZMYND10, TIMP1, MYCN, MEN1, MIR29C,
CGB5, CHGA, PRKCZ, TNFSF15, LTF, FOXL2, SLC3A2, MIR143, DIAPH3, KRAS, SDHD, PRKDC, LMNA, HNF1A, MVP, NOTCH2, IFNGR1, S100A4, ITGB3, HMOX1, TOX3, LGALS3, SCG2, HMGB1, RTEL1,
DICER1, BIRC5, CDH1, POU5F1, CTNNB1, IL6, ERBB4, OGG1, TPH1, NBN, SMARCC1, RET, NOTCH3, INHBB, SLC6A2, S100A1, MLH1, ADRA1B, EPO, ADAMTS8, HTR1A, QSOX1, MKNK1, EGF, CCR7,
MTOR, VDR, BAX, MIR221, CTSS, RNF43, SH3PXD2A, E2F3, WNT5A, SPINK1, HTR1B, CLDN18, DMBT1, POLQ, KITLG, OPCML, FAM107A, NRBP1, NR5A1, NSUN2, MUC1, BIRC3, CD55, WNT10B, PARVB,
MGMT, MUC2, HSP90AA1, CYP27B1, MMP9, THRA, HIC1, CSTA, FGFR4, WT1, FXYD5, APLN, MTUS1, HDAC11, SOX9, FUT4, S100A7, CCNA2, FOSL1, MSH2, AMACR, MAGEA3, CSK, LMX1A, SSTR2,
PRDX1, FAS, MTHFR, TGFB1, RAD51, DEFA3, CYP24A1, CCL11, AKT3, SDHB, ALOX5, SERPINB3, TP53BP1, CXCL2, D2HGDH, ITGB1, PRKAR1A, F2RL1, ABCB1, RB1, TSHR, HSPB1, MTDH, STAT3, LYPD3,
SLC18A2, HDAC1, FGF4, NUPR1, MIR21, IGF2, CX3CR1, CENPF, MAOA, BCL2L11, TNFRSF11B, IGF2BP3, KLK3, ACTA2, CALCR, ITGAV, ITGA6, F10, CNKSR1, RASSF1, PTCH1, AKT2, MIR210, TNC, MIR372,
APOBEC3B, MUC6, MDC1, PDX1, TFE3, NTRK3, WNK2, ALK, HLA-G, ZDHHC14, CA9, GHR, SCG5, CALB2, MKI67, PTGS2, FST, BRK1, SNRPN, TOP2A, SULF2, NES, SERPINE1, EZR, DEFB1,
CCNB1, HYAL2, KLKB1, HMGA1, SALL4, PTEN, FSHR, NANOG, DLEC1, SLC2A1, HRAS, ELN, EGLN3, NRAS, RSPO3, MIR92A1, ADAR, MAML2, PPP1R13B, CXCR2, EGLN1, XRCC6, CCN2, DEFA4, CDKN1B,
TAC1, PPARD, SDC3, MYEOV, BRAF, DCX, IHH, ZNF185, ABCC1, MME, SDC4, SFRP2, P4HTM, GPR55, PIEZO1, SMARCA4, FUT3, MUC16, PPP2CA, VHL, GNA11, GPER1, GNAS, CTNND1, CYGB,
THRB, PDGFRA, POLH, VEGFA, ERCC1, MIRLET7G, TP73, RSPO2, SATB2, ADRA2C, PPP2R1A, EPHA3, CLDN8, AGPAT2, IDH1, CITED4, EGFR, NEDD9, KIT, FHIT, FPR1, ESR1, CYP19A1, L2HGDH, PERP,
TMPRSS2, CDC73, RUNX2, RLN1, ESR2, BMI1, EPOR, IL2, SFRP4, PMS2, ALOX15, PIK3CA, DPP4, DMP1, CCND1, MYC, MIR379, BCHE, CD34, TFPI, NTRK2, AGR2, MIR155, MIR9-1, PTPRA,
CYLD, HDAC3, LTO1, RAD21, IGF1R, SEMA4D, HNF1B, CYP2E1, SMAD4, NF1, CXCL12, MB, PTGDS, TP53BP2, MIR18B, KLK10, DNAJC15, PDE8B, BAG1, ADM, CDC25B, ENPEP, FBXW7, FOXP1, LGALS3BP,
AKT1, CCL2, TPSAB1, HTR4, CDKN1A, GDF9, CHAF1B, MSH3, TIMP2, PBRM1, PON1, AKR1C3, MCM2, AQP9, SRC, HLA-E, APLP1, KRT7, BDKRB2, DAPK1, RRM1, MIRLET7B, FLI1, SERPINF1, ASCL1,
KCNH1, APC, TERF2IP, MAP2K2, PPM1D, EPCAM, NR4A1, PTPN11, PLAG1, SOX2, CSTB, CA2, CA12, PLAU, ITGB4, TGFBR1, NFKB1, REST, SLC22A4, FASLG, CXCR4, PALB2, IL2RA, SHH, ACTA1,
HOTAIR, NUMA1, VEGFB, CDH2, ERBB2, CDK6, ANXA2, CCNH, DKK1, CXCL8, FGF2, CYP3A4, UQCC1, LIMS1, MSH6, FOXA1, CDKN2B, PFKFB3, XIAP, SMARCA2, MLXIPL, EWSR1, MIR373
